microRNA set: positive regulation of metanephric mesenchymal cell migration by platelet-derived growth factor receptor-beta signaling pathway (GO:0035793)
Species: Mus musculus
Database: miEAA, GO Annotations indirect mature

microRNAs (6):
mmu-let-7b-5p, mmu-miR-149-5p, mmu-miR-150-5p, mmu-miR-29a-3p, mmu-miR-29b-1-5p, mmu-miR-31-5p
